decreased RNA level during cellular response to menadione
Schizosaccharomyces pombe, PomBase single-locus phenotype annotations

A cell phenotype observed in the vegetative growth phase of the life cycle in which the amount of RNA measured in a cell during a cellular response to menadione is lower than normal. Total RNA or a specific RNA may be affected.

Identifier: FYPO:0003993
Synonyms: decreased RNA level during cellular response to menadione during vegetative growth; decreased transcript level during cellular response to menadione; reduced RNA level during cellular response to menadione
Parent terms: is a decreased RNA level during vegetative growth

Genes whose perturbation gives this phenotype (4):
- atf1 (Atf-CREB family transcription factor Atf1): atf1delta (deletion, transcript expression level) PMID:11350071
- pap1 (DNA-binding transcription factor, oxidative stress-responsive Pap1/Caf3): pap1delta (deletion, quantitative PCR) PMID:17668038
- sty1 (mitogen-activated protein kinase Sty1): sty1delta (deletion, transcript expression level) PMID:11350071
- wis1 (mitogen-activated protein kinase kinase Wis1): wis1delta (deletion, transcript expression level) PMID:11350071
